# Antigen processing-Cross presentation

Organism: Homo sapiens
Source: Harmonizome dataset Reactome Pathways 2014
Set type: pathway

Genes (81):
- B2M (beta-2-microglobulin)
- CALR (calreticulin)
- CD207 (CD207 molecule)
- CD36 (CD36 molecule (CD36 blood group))
- CTSL (cathepsin L)
- CTSS (cathepsin S)
- CTSV (cathepsin V)
- CYBA (cytochrome b-245 alpha chain)
- CYBB (cytochrome b-245 beta chain)
- FCGR1A (Fc gamma receptor Ia)
- FCGR1BP (Fc gamma receptor Ib, pseudogene)
- HLA-A (major histocompatibility complex, class I, A)
- HLA-B (major histocompatibility complex, class I, B)
- HLA-C (major histocompatibility complex, class I, C)
- HLA-E (major histocompatibility complex, class I, E)
- HLA-F (major histocompatibility complex, class I, F)
- HLA-G (major histocompatibility complex, class I, G)
- ITGAV (integrin subunit alpha V)
- ITGB5 (integrin subunit beta 5)
- LNPEP (leucyl and cystinyl aminopeptidase)
- MRC1 (mannose receptor C-type 1)
- MRC2 (mannose receptor C-type 2)
- NCF1 (neutrophil cytosolic factor 1)
- NCF2 (neutrophil cytosolic factor 2)
- NCF4 (neutrophil cytosolic factor 4)
- PDIA3 (protein disulfide isomerase family A member 3)
- PSMA1 (proteasome 20S subunit alpha 1)
- PSMA2 (proteasome 20S subunit alpha 2)
- PSMA3 (proteasome 20S subunit alpha 3)
- PSMA4 (proteasome 20S subunit alpha 4)
- PSMA5 (proteasome 20S subunit alpha 5)
- PSMA6 (proteasome 20S subunit alpha 6)
- PSMA7 (proteasome 20S subunit alpha 7)
- PSMA8 (proteasome 20S subunit alpha 8)
- PSMB1 (proteasome 20S subunit beta 1)
- PSMB10 (proteasome 20S subunit beta 10)
- PSMB11 (proteasome subunit beta 11)
- PSMB2 (proteasome 20S subunit beta 2)
- PSMB3 (proteasome 20S subunit beta 3)
- PSMB4 (proteasome 20S subunit beta 4)
- PSMB5 (proteasome 20S subunit beta 5)
- PSMB6 (proteasome 20S subunit beta 6)
- PSMB7 (proteasome 20S subunit beta 7)
- PSMB8 (proteasome 20S subunit beta 8)
- PSMB9 (proteasome 20S subunit beta 9)
- PSMC1 (proteasome 26S subunit, ATPase 1)
- PSMC2 (proteasome 26S subunit, ATPase 2)
- PSMC3 (proteasome 26S subunit, ATPase 3)
- PSMC4 (proteasome 26S subunit, ATPase 4)
- PSMC5 (proteasome 26S subunit, ATPase 5)
- PSMC6 (proteasome 26S subunit, ATPase 6)
- PSMD1 (proteasome 26S subunit, non-ATPase 1)
- PSMD10 (proteasome 26S subunit, non-ATPase 10)
- PSMD11 (proteasome 26S subunit, non-ATPase 11)
- PSMD12 (proteasome 26S subunit, non-ATPase 12)
- PSMD13 (proteasome 26S subunit, non-ATPase 13)
- PSMD14 (proteasome 26S subunit, non-ATPase 14)
- PSMD2 (proteasome 26S subunit ubiquitin receptor, non-ATPase 2)
- PSMD3 (proteasome 26S subunit, non-ATPase 3)
- PSMD4 (proteasome 26S subunit ubiquitin receptor, non-ATPase 4)
- PSMD5 (proteasome 26S subunit, non-ATPase 5)
- PSMD6 (proteasome 26S subunit, non-ATPase 6)
- PSMD7 (proteasome 26S subunit, non-ATPase 7)
- PSMD8 (proteasome 26S subunit, non-ATPase 8)
- PSMD9 (proteasome 26S subunit, non-ATPase 9)
- PSME1 (proteasome activator subunit 1)
- PSME2 (proteasome activator subunit 2)
- PSME3 (proteasome activator subunit 3)
- PSME4 (proteasome activator subunit 4)
- PSMF1 (proteasome inhibitor subunit 1)
- RPS27A (ribosomal protein S27a)
- SEC61A1 (SEC61 translocon subunit alpha 1)
- SEC61A2 (SEC61 translocon subunit alpha 2)
- SEC61B (SEC61 translocon subunit beta)
- SEC61G (SEC61 translocon subunit gamma)
- TAP1 (transporter 1, ATP binding cassette subfamily B member)
- TAP2 (transporter 2, ATP binding cassette subfamily B member)
- TAPBP (TAP binding protein)
- UBA52 (ubiquitin A-52 residue ribosomal protein fusion product 1)
- UBB (ubiquitin B)
- UBC (ubiquitin C)

Link: http://www.reactome.org/PathwayBrowser/#/R-HSA-1236975
